Organism: Homo sapiens
Source: Enrichr library Reactome 2022
Set type: genes taking part in a curated pathway
Resource: https://reactome.org/download-data

Genes (99):
- AAAS (aladin WD repeat nucleoporin)
- AVPR1A (arginine vasopressin receptor 1A)
- AVPR1B (arginine vasopressin receptor 1B)
- AVPR2 (arginine vasopressin receptor 2)
- BSG (basigin (Ok blood group))
- CP (ceruloplasmin)
- HEPH (hephaestin)
- MAP4K2 (mitogen-activated protein kinase kinase kinase kinase 2)
- MAP4K5 (mitogen-activated protein kinase kinase kinase kinase 5)
- NDC1 (NDC1 transmembrane nucleoporin)
- NLRP3 (NLR family pyrin domain containing 3)
- NUP107 (nucleoporin 107)
- NUP133 (nucleoporin 133)
- NUP153 (nucleoporin 153)
- NUP155 (nucleoporin 155)
- NUP160 (nucleoporin 160)
- NUP188 (nucleoporin 188)
- NUP205 (nucleoporin 205)
- NUP210 (nucleoporin 210)
- NUP214 (nucleoporin 214)
- NUP35 (nucleoporin 35)
- NUP37 (nucleoporin 37)
- NUP42 (nucleoporin 42)
- NUP43 (nucleoporin 43)
- NUP50 (nucleoporin 50)
- NUP54 (nucleoporin 54)
- NUP58 (nucleoporin 58)
- NUP62 (nucleoporin 62)
- NUP85 (nucleoporin 85)
- NUP88 (nucleoporin 88)
- NUP93 (nucleoporin 93)
- NUP98 (nucleoporin 98 and 96 precursor)
- POM121 (POM121 transmembrane nucleoporin)
- POM121C (POM121 transmembrane nucleoporin C)
- RANBP2 (RAN binding protein 2)
- RHAG (Rh associated glycoprotein)
- RNASE7 (ribonuclease A family member 7)
- SEC13 (SEC13 homolog, nuclear pore and COPII component)
- SEH1L (SEH1 like nucleoporin)
- SLC11A2 (solute carrier family 11 member 2)
- SLC12A1 (solute carrier family 12 member 1)
- SLC12A3 (solute carrier family 12 member 3)
- SLC12A6 (solute carrier family 12 member 6)
- SLC16A1 (solute carrier family 16 member 1)
- SLC17A5 (solute carrier family 17 member 5)
- SLC17A8 (solute carrier family 17 member 8)
- SLC1A1 (solute carrier family 1 member 1)
- SLC1A3 (solute carrier family 1 member 3)
- SLC20A2 (solute carrier family 20 member 2)
- SLC22A12 (solute carrier family 22 member 12)
- SLC22A5 (solute carrier family 22 member 5)
- SLC24A1 (solute carrier family 24 member 1)
- SLC24A4 (solute carrier family 24 member 4)
- SLC24A5 (solute carrier family 24 member 5)
- SLC26A2 (solute carrier family 26 member 2)
- SLC26A3 (solute carrier family 26 member 3)
- SLC26A4 (solute carrier family 26 member 4)
- SLC27A4 (solute carrier family 27 member 4)
- SLC29A3 (solute carrier family 29 member 3)
- SLC2A1 (solute carrier family 2 member 1)
- SLC2A10 (solute carrier family 2 member 10)
- SLC2A2 (solute carrier family 2 member 2)
- SLC2A9 (solute carrier family 2 member 9)
- SLC33A1 (solute carrier family 33 member 1)
- SLC34A1 (solute carrier family 34 member 1)
- SLC34A2 (solute carrier family 34 member 2)
- SLC34A3 (solute carrier family 34 member 3)
- SLC35A1 (solute carrier family 35 member A1)
- SLC35A2 (solute carrier family 35 member A2)
- SLC35A3 (solute carrier family 35 member A3)
- SLC35C1 (solute carrier family 35 member C1)
- SLC36A2 (solute carrier family 36 member 2)
- SLC39A4 (solute carrier family 39 member 4)
- SLC3A1 (solute carrier family 3 member 1)
- SLC3A2 (solute carrier family 3 member 2)
- SLC40A1 (solute carrier family 40 member 1)
- SLC4A1 (solute carrier family 4 member 1 (Diego blood group))
- SLC4A4 (solute carrier family 4 member 4)
- SLC5A1 (solute carrier family 5 member 1)
- SLC5A2 (solute carrier family 5 member 2)
- SLC5A5 (solute carrier family 5 member 5)
- SLC5A7 (solute carrier family 5 member 7)
- SLC67A1 (solute carrier family 67 member 1)
- SLC6A14 (solute carrier family 6 member 14)
- SLC6A18 (solute carrier family 6 member 18)
- SLC6A19 (solute carrier family 6 member 19)
- SLC6A2 (solute carrier family 6 member 2)
- SLC6A20 (solute carrier family 6 member 20)
- SLC6A3 (solute carrier family 6 member 3)
- SLC6A5 (solute carrier family 6 member 5)
- SLC7A7 (solute carrier family 7 member 7)
- SLC7A9 (solute carrier family 7 member 9)
- SLC9A7 (solute carrier family 9 member A7)
- SLC9A9 (solute carrier family 9 member A9)
- SLCO1B1 (solute carrier organic anion transporter family member 1B1)
- SLCO1B3 (solute carrier organic anion transporter family member 1B3)
- SLCO2A1 (solute carrier organic anion transporter family member 2A1)
- TAC4 (tachykinin precursor 4)
- TPR (translocated promoter region, nuclear basket protein)

Set: SLC Transporter Disorders R-HSA-5619102
